# cardiac muscle cell differentiation (GO:0055007)

Organism: Danio rerio
Source: FishEnrichr library GO Biological Process 2018
Set type: genes annotated to a Gene Ontology biological process

Genes (21):
asb2b, fgf8a, gata5, gsk3ab, hand2, ilk, isl1a, itgb1b, lrrc10, mat2aa, mef2ca, mef2cb, nkx2, ogg1, pbx2, pbx4, plekha7a, smarcd3b, tbx1, tbx5a, tln1
